Serine protease
Homo sapiens, Human Protein Atlas

Genes (132):
- GZMB (granzyme B)
- PCSK4 (proprotein convertase subtilisin/kexin type 4)
- PROC (protein C, inactivator of coagulation factors Va and VIIIa)
- TMPRSS13 (transmembrane serine protease 13)
- C1S (complement C1s)
- CTRB1 (chymotrypsinogen B1)
- GZMK (granzyme K)
- GZMM (granzyme M)
- PRTN3 (proteinase 3)
- PRSS8 (serine protease 8)
- KLK2 (kallikrein related peptidase 2)
- TMPRSS3 (transmembrane serine protease 3)
- PRSS56 (serine protease 56)
- MASP2 (MBL associated serine protease 2)
- KLKB1 (kallikrein B1)
- PRSS22 (serine protease 22)
- HTRA4 (HtrA serine peptidase 4)
- TPP2 (tripeptidyl peptidase 2)
- PREPL (prolyl endopeptidase like)
- TPSAB1 (tryptase alpha/beta 1)
- MBTPS1 (membrane bound transcription factor peptidase, site 1)
- PRSS1 (serine protease 1)
- DPP7 (dipeptidyl peptidase 7)
- ELANE (elastase, neutrophil expressed)
- HGFAC (HGF activator)
- HTRA2 (HtrA serine peptidase 2)
- PRSS38 (serine protease 38)
- PRSS57 (serine protease 57)
- PCSK1 (proprotein convertase subtilisin/kexin type 1)
- PRSS48 (serine protease 48)
- CTRB2 (chymotrypsinogen B2)
- PRSS36 (serine protease 36)
- PRSS27 (serine protease 27)
- PLG (plasminogen)
- ACR (acrosin)
- RHBDL3 (rhomboid like 3)
- PCSK2 (proprotein convertase subtilisin/kexin type 2)
- PCSK5 (proprotein convertase subtilisin/kexin type 5)
- PRSS33 (serine protease 33)
- PRSS12 (serine protease 12)
- C2 (complement C2)
- F12 (coagulation factor XII)
- LONP1 (lon peptidase 1, mitochondrial)
- CLPP (caseinolytic mitochondrial matrix peptidase proteolytic subunit)
- HABP2 (hyaluronan binding protein 2)
- PRSS58 (serine protease 58)
- TPSD1 (tryptase delta 1)
- NUP98 (nucleoporin 98 and 96 precursor)
- PCSK6 (proprotein convertase subtilisin/kexin type 6)
- TMPRSS6 (transmembrane serine protease 6)
- PRSS55 (serine protease 55)
- KLK8 (kallikrein related peptidase 8)
- KLK3 (kallikrein related peptidase 3)
- TYSND1 (trypsin like peroxisomal matrix peptidase 1)
- CTRL (chymotrypsin like)
- F7 (coagulation factor VII)
- RELN (reelin)
- KLK14 (kallikrein related peptidase 14)
- TPP1 (tripeptidyl peptidase 1)
- CTRC (chymotrypsin C)
- PRSS3 (serine protease 3)
- PCSK7 (proprotein convertase subtilisin/kexin type 7)
- LPA (lipoprotein(a))
- PLAT (plasminogen activator, tissue type)
- CELA2B (chymotrypsin like elastase 2B)
- LTF (lactotransferrin)
- KLK1 (kallikrein 1)
- PRSS16 (serine protease 16)
- CFD (complement factor D)
- FURIN (furin, paired basic amino acid cleaving enzyme)
- TMPRSS2 (transmembrane serine protease 2)
- MASP1 (MBL associated serine protease 1)
- TMPRSS9 (transmembrane serine protease 9)
- KLK11 (kallikrein related peptidase 11)
- TMPRSS7 (transmembrane serine protease 7)
- GZMA (granzyme A)
- OVCH1 (ovochymase 1)
- DPP8 (dipeptidyl peptidase 8)
- FAP (fibroblast activation protein alpha)
- CELA1 (chymotrypsin like elastase 1)
- TMPRSS11E (transmembrane serine protease 11E)
- PARL (presenilin associated rhomboid like)
- TMPRSS12 (transmembrane serine protease 12)
- DPP4 (dipeptidyl peptidase 4)
- F2 (coagulation factor II, thrombin)
- TMPRSS11D (transmembrane serine protease 11D)
- LONP2 (lon peptidase 2, peroxisomal)
- PRSS21 (serine protease 21)
- RHBDL2 (rhomboid like 2)
- PREP (prolyl endopeptidase)
- TPSG1 (tryptase gamma 1)
- PLAU (plasminogen activator, urokinase)
- KLK10 (kallikrein related peptidase 10)
- GZMH (granzyme H)
- CELA3B (chymotrypsin like elastase 3B)
- CELA2A (chymotrypsin like elastase 2A)
- PRSS2 (serine protease 2)
- DPP9 (dipeptidyl peptidase 9)
- CTSG (cathepsin G)
- CELA3A (chymotrypsin like elastase 3A)
- HTRA1 (HtrA serine peptidase 1)
- ST14 (ST14 transmembrane serine protease matriptase)
- TMPRSS11A (transmembrane serine protease 11A)
- F10 (coagulation factor X)
- RHBDL1 (rhomboid like 1)
- HPN (hepsin)
- KLK7 (kallikrein related peptidase 7)
- PCSK9 (proprotein convertase subtilisin/kexin type 9)
- HTRA3 (HtrA serine peptidase 3)
- KLK5 (kallikrein related peptidase 5)
- CFB (complement factor B)
- PRSS53 (serine protease 53)
- CFI (complement factor I)
- F9 (coagulation factor IX)
- TMPRSS15 (transmembrane serine protease 15)
- TMPRSS11B (transmembrane serine protease 11B)
- F11 (coagulation factor XI)
- CMA1 (chymase 1)
- KLK13 (kallikrein related peptidase 13)
- PRSS23 (serine protease 23)
- KLK15 (kallikrein related peptidase 15)
- TMPRSS4 (transmembrane serine protease 4)
- KLK6 (kallikrein related peptidase 6)
- RHBDD1 (rhomboid domain containing 1)
- KLK4 (kallikrein related peptidase 4)
- TMPRSS5 (transmembrane serine protease 5)
- KLK12 (kallikrein related peptidase 12)
- TPSB2 (tryptase beta 2)
- C1RL (complement C1r subcomponent like)
- TMPRSS11F (transmembrane serine protease 11F)
- KLK9 (kallikrein related peptidase 9)
- CORIN (corin, serine peptidase)
